Elephantulus edwardii: curated Gene Ontology annotations
Source: UniProt-GOA
Evidence codes: IDA direct assay; IPI physical interaction

retinal metabolic process (biological process, GO:0042574)
- ALDH1 (Aldehyde dehydrogenase, cytosolic 1): involved in, IDA PMID:8663049

NAD binding (molecular function, GO:0051287)
- ALDH1: enables, IDA PMID:12693930

identical protein binding (molecular function, GO:0042802)
- ALDH1: enables, IPI with UniProtKB:Q28399 PMID:12693930

retinal dehydrogenase (NAD+) activity (molecular function, GO:0001758)
- ALDH1: enables, IDA PMID:8663049

structural molecule activity (molecular function, GO:0005198)
- ALDH1: enables, IDA PMID:12693930

protein-containing complex (cellular component, GO:0032991)
- ALDH1: part of, IDA PMID:12693930
